Organism: Rattus norvegicus
Source: miEAA, GO Annotations indirect mature

microRNAs (1):
- rno-miR-125b-5p

microRNA set: semaphorin receptor binding (GO:0030215)
